# per (period)

Organism: Drosophila melanogaster
Source: TransmiR v3, ChIP-seq

Level 1: binding at a predicted promoter (130):
dme-mir-2a-2, dme-mir-281-1, dme-mir-79, dme-mir-9370, dme-mir-999, dme-mir-1009, dme-mir-283, dme-mir-1015, dme-mir-4982, dme-mir-1005, dme-mir-304, dme-mir-2500, dme-mir-927, dme-mir-9378, dme-mir-967, dme-mir-4972, dme-mir-1013, dme-mir-4912, dme-mir-33, dme-mir-92a, dme-mir-184, dme-mir-10404, dme-mir-308, dme-mir-2492, dme-mir-4965,
dme-mir-4964, dme-mir-303, dme-mir-12, dme-mir-276a, dme-mir-2498, dme-mir-4962, dme-mir-4987, dme-mir-9373, dme-mir-9379, dme-mir-4971, dme-mir-4953, dme-mir-4957, dme-mir-1010, dme-mir-4984, dme-mir-4980, dme-mir-193, dme-mir-4915, dme-mir-100, dme-mir-4967, dme-mir-992, dme-mir-311, dme-mir-4977, dme-mir-2283, dme-mir-4910, dme-mir-966,
dme-mir-9b, dme-mir-991, dme-mir-3643, dme-mir-9c, dme-mir-4944, dme-mir-315, dme-mir-9371, dme-mir-11182, dme-mir-284, dme-mir-2282, dme-mir-1007, dme-mir-9375, dme-mir-2280, dme-mir-125, dme-mir-1003, dme-mir-310, dme-mir-4949, dme-mir-306, dme-mir-4969, dme-mir-4942, dme-mir-2535b, dme-mir-2b-2, dme-mir-9377, dme-mir-318, dme-mir-988,
dme-mir-9384, dme-mir-312, dme-mir-3644, dme-mir-2497, dme-mir-4978, dme-mir-1012, dme-mir-9372, dme-mir-4960, dme-let-7, dme-mir-987, dme-mir-313, dme-mir-1006, dme-mir-4973, dme-mir-307a, dme-mir-4943, dme-mir-7, dme-mir-4981, dme-mir-4951, dme-mir-4940, dme-mir-2489, dme-mir-4954, dme-mir-14, dme-mir-3645, dme-mir-4948, dme-mir-929,
dme-mir-92b, dme-mir-982, dme-mir-11, dme-mir-4961, dme-mir-4968, dme-mir-2494, dme-mir-4956, dme-mir-4974, dme-mir-281-2, dme-mir-3641, dme-mir-4958, dme-mir-9380, dme-mir-995, dme-mir-4975, dme-mir-9374, dme-mir-980, dme-mir-2a-1, dme-mir-994, dme-mir-4911, dme-mir-998, dme-mir-4919, dme-mir-190, dme-mir-278, dme-mir-4913, dme-mir-2493,
dme-mir-10, dme-mir-9382, dme-mir-13b-2, dme-mir-965, dme-mir-1016
